# hsa-miR-4485

Organism: Homo sapiens
Source: Enrichr library TargetScan microRNA 2017
Set type: predicted targets of a microRNA
Resource: http://www.targetscan.org/

Genes (385):
ANK1, SRL, MDM4, NRBP2, HIPK2, JDP2, FPGS, PEX2, PHF6, MACROD2, NOD2, NMD3, RBM20, CGNL1, AQP4, ZNF605, IPPK, RNF41, RAP2B, TENT4A, DRC8, ZNF532, POLI, HDGFL1, SRRM3,
APH1B, CTDSPL2, PDAP1, PRY, NUP50, PJA1, GLS, CBL, TMEM43, TSPAN9, ANGPTL4, PDIK1L, THAP3, MBD4, CYP2U1, PPP1R9A, LAMTOR3, UBE2G1, PFKFB4, SLC22A23, NFAM1, KAZN, ADGRG5, ARRB2, TPD52L2,
VANGL1, FBXO10, TGOLN2, TMTC4, B3GALT6, OLIG2, PRKAG3, SLC2A13, SCML4, KIT, HECTD4, SOX12, REXO4, TBC1D5, PHKG2, MEIS2, SRPK1, SLC35E2B, NT5M, CUL4B, KLF14, RNF19B, KLF6, NIBAN2, STAT5B,
BPNT2, CAMK2N2, SLC39A14, HAS2, PRY2, SMOX, ADGRG1, ATP1B2, CT62, SNAP91, CDC34, DLG1, PABPC5, ABHD8, JOSD1, KLF16, SLC24A4, FGD6, GIMAP8, MYCT1, TEX19, ZFP41, TNFAIP2, XPNPEP2, PLEKHM1,
ZNF197, EOLA1, LACTB2, FBXO32, BNC2, PIK3R3, ATAD3A, THSD4, HNMT, TYW3, PEAK1, EVC, BTN3A1, HAUS3, PKP2, GREM1, TRPM4, NFYA, ZNF780A, ENAH, TAF1C, QTRT2, SIN3B, CHST3, ASPHD2,
MAGI3, IRF4, PIKFYVE, TLX2, NFKBIE, CDK6, ARMH4, LAMP5, NAA38, WDR26, CYSRT1, SGCD, STK17B, PLXNA1, PURB, LINC02693, SFTPA2, VPS53, LASP1, OVOL2, LDOC1, ZDHHC9, MTHFR, TRAF3, REM1,
HUNK, MTM1, DDX11, TMEM143, GEMIN7, ZKSCAN5, NUB1, LRRC8E, DIP2A, AICDA, PHF20L1, TRABD, GRIN3A, CSDE1, IQSEC1, EIF4EBP2, ZNF280B, MTMR12, CLEC2A, MBNL3, AHCYL2, AKAP17A, FAM219A, PARD3, ATP5IF1,
CD247, ASB7, TMEM18, HNRNPUL1, AWAT2, M6PR, UBP1, REPS1, CACNA1C, TOP6BL, CADPS, NCOA4, MGAT4B, ANO7, OTUD4, OPCML, HOXA10, INPP5A, CEP126, IPO7, LNX2, SGTA, FAM168B, CEP131, WBP1L,
ZNF85, QSOX2, PPARA, ZNF365, WDFY3, JAG1, ZNF195, GPD2, DUSP8, KLHL17, ATXN7L1, MFNG, SAMD8, PNPO, TNFRSF19, TUBAL3, KIF16B, ZMYND11, ST3GAL2, UBXN10, DMXL2, SLC39A9, CBX7, ZIC4, GNPNAT1,
PCBD2, BAHCC1, BDH1, GEM, RAD9A, LTO1, MAPT, NACC2, PLEC, MMAB, XRN1, GFRA1, TCF7L2, ZNF618, DHX33, UBE2K, CLIP1, RPUSD1, KLF12, STK24, ASPH, EHF, DACT1, NFATC2IP, DNAJB14,
C11orf96, LRRC32, NR4A3, DND1, TLR4, STX6, ING5, GSKIP, CFAP410, SVOP, VASH1, TLL2, JCAD, IGF1R, GRIN3B, CELSR1, IL16, PRPH2, SREK1IP1, NSD3, EGR4, AGBL5, NDST1, ABCF2, FOXN3,
CELF5, TDRKH, CA8, DGKG, PAX5, DENR, TSPAN11, CLPTM1, OPA3, SNX2, SLC11A1, RBAK, ILDR2, PNMA3, RAB35, MTMR1, NDRG2, RALGAPA2, TPX2, IPO5, MARCHF3, TUFM, WNK1, RNF8, PARK7,
EZR, FAM193A, MTHFSD, CDS1, TERB2, OSM, TMED9, KCNE4, SLC9A8, YPEL5, CACYBP, HDAC10, CBLL1, FBXL18, PDIA6, NBR1, FEM1A, CD209, PLCXD1, MID1, TAFAZZIN, ALG1, VDR, EPHA8, OR2C3,
TBC1D13, ZIC2, COL6A1, SYP, TRIB1, CD40LG, RAB7A, TMEM121B, KLC2, CFAP57, SLC27A3, ASCC3, ANGEL1, SOX6, GNG7, TET2, WDR77, MSC, ERBB4, FANCF, ATAD2B, RBM33, PEG10, PXDN, PIRT,
EEIG2, ETNK1, KNDC1, GALNT14, BAG1, SFRP1, MPRIP, MECP2, CERK, APBA1, HPSE, H2AZ2, NKIRAS1, SLC23A1, APOOL, ZNF470, TJP1, WDR7, RNF213, TSPOAP1, SAR1B, MTX3, ZNF382, MAPRE2, DNAAF9,
PDE6B, BSDC1, CSNK1G2, SLX9, MOV10L1, TTC9, GPBAR1, SMU1, PDE1C, SFXN5
